Organism: Rattus norvegicus
Source: miEAA, GO Annotations indirect mature

microRNAs (3):
- rno-miR-181d-3p
- rno-let-7a-5p
- rno-miR-1-3p

microRNA set: negative regulation of high voltage-gated calcium channel activity (GO:1901842)
